Neuromyelitis optica spectrum disorder
Homo sapiens, Enrichr library Rare Diseases AutoRIF ARCHS4 Predictions

Set type: genes associated with a disease
Resource: https://amp.pharm.mssm.edu/geneshot/

Genes (200):
ACSL1, ADA2, ADGRE2, ADORA2A, ADPRH, AMPD3, AOAH, APOL3, APOL6, ARAP1, ARHGAP31, BCL2A1, BCL3, C1QA, C1QC, C3AR1, C5AR1, CASP1, CASP5, CCR1, CCR5, CCRL2, CD14, CD163, CD274,
CD4, CD40, CD48, CD53, CD68, CD86, CEBPB, CH507-9B2.1, CREG1, CSF1R, CTSB, CTSH, CTSS, CTSZ, CXCL16, CYBA, CYBB, CYTH1, CYTH4, DHX58, DOCK2, EFHD2, EHD1, EMILIN2, EPSTI1,
FCER1G, FCGR2B, FCGRT, FERMT3, FLVCR2, FTL, GBP2, GPR132, GPR84, GRAMD1A, GRN, HCK, HCLS1, HELZ2, HLA-A, HLA-B, HLA-DMB, HLA-DPA1, HLA-DPB1, HLA-DQB1, HLA-DRB1, HLA-E, ICAM1, IFI30, IFI35,
IFIT3, IFNGR2, IL10RA, IL15RA, IL1RN, IL27, IRF1, IRF5, IRF7, IRF9, ISG20, ITGAX, KCNQ1, LAP3, LAPTM5, LCP1, LCP2, LGALS9, LILRB1, LILRB2, LILRB3, LILRB4, LILRB5, LITAF, LSP1,
LYN, MAN2B1, MGAT1, MMP19, MOB3C, MPEG1, MSC, MX1, MX2, MYO1G, MYO9B, NCF2, NCKAP1L, NFKB1, NFKB2, NFKBIE, NINJ1, NOD2, NPL, OAS1, OAS2, OASL, OGFR, OSCAR, PARP10,
PARP12, PARP14, PFKFB3, PIK3AP1, PIK3R5, PILRA, PIM3, PLAUR, PLEK, PLEKHO1, PLEKHO2, PPM1M, PPP1R18, PRKCD, PSAP, PTAFR, PTK2B, PTPN6, RAB7B, RAPGEF1, RASSF4, RASSF5, RELB, RHOG, RNF19B,
RPS6KA1, SAMHD1, SBNO2, SECTM1, SHFL, SIGLEC1, SIGLEC9, SIRPA, SLAMF1, SLAMF7, SLC15A3, SLC2A6, SLC43A2, SOCS1, SOCS3, SOD2, SPI1, SQOR, SRC, STAB1, STAT5A, STAT6, STX11, SUSD6, TAP1,
TBXAS1, TCIRG1, TFEB, THEMIS2, TICAM1, TLR2, TLR8, TMEM127, TNF, TNFAIP2, TNFAIP8, TNFRSF14, TNFRSF1B, TNIP1, TOM1, TPP1, TRAF1, TYMP, TYROBP, UNC93B1, VAV1, VSIG4, WIPF1, ZC3H12A, ZNFX1
